# MELOXICAM

Organism: Homo sapiens
Source: Harmonizome dataset DGIdb Drug Targets 2026
Set type: drug
Association: protein-drug associations by data aggregation and curation
Measurement: association by data aggregation

Genes (7):
CYB5R3, PTGS2, CYP2C9, PTGER2, G6PD, PTGS1, AR

Link: https://dgidb.org/results?searchType=drug&searchTerms=MELOXICAM
